MP_ABSENT_SPERM_FLAGELLUM
Mus musculus, MSigDB 2026.2.Mm, Mammalian Phenotype Ontology

absence of the whiplike posterior filiform portion of the spermatozoon that provides sperm motility

Exact source: MP:0008545

Members (51):
Cfap206, Cabcoco1, Foxj1, Enkd1, Meig1, Lrrc46, Arl6, Dnah8, Gmcl1, Dnah10, Ift56, Npc1, Armc2, Dzip1, Lrguk, Agbl5, Cfap69, Prss50, Katnal2, Sgms1, Ccdc38, Mkks, Cep78, Spatc1l, Spmap2,
Golga3, Cfap44, Iqcg, Dnah2, Qrich2, Bbs1, Cfap43, Hook1, Ccdc146, Cetn1, Bbs2, Septin12, Bbs5, Bbs7, Cfap61, Drc1, Tmem138, Cfap70, Ttll1, Cfap53, Ccdc181, Ccdc42, Tpgs1, Bbs4, Cfap54,
Cfap65
